GTPase activating protein binding
Drosophila melanogaster, Gene Ontology annotations

Binding to a GTPase activating protein.

Identifier: GO:0032794
Synonyms: GAP binding
Parent terms: is a protein binding
Aspect: molecular function
Evidence codes: IBA biological aspect of ancestor; IPI physical interaction; ISS sequence or structural similarity

Genes annotated directly (8):
- Cdc42 (Cell division cycle 42): enables, IPI with RacGAP84C PMID:11468292
- cindr (CIN85 and CD2AP related): enables, IPI with Asap PMID:21976699; IPI with ArfGAP3 PMID:21976699
- Cip4 (Cdc42-interacting protein 4): enables, IPI with RhoGAP92B PMID:21041451
- eEFSec (eukaryotic translation elongation factor, selenocysteine-specific): enables, IPI with GAPsec PMID:18772345
- Gapvd1 (GTPase activating protein and VPS9 domains 1): enables, ISS
- kappaB-Ras (kappaB-Ras): enables, IBA
- Rab11 (Rab11): enables, IPI with Evi5 PMID:22778279; IPI with Crag PMID:23226104
- Rac1 (Rac1): enables, IPI with RacGAP84C PMID:11468292
